GO term: L-methionine metabolic process
Species: Candidozyma auris
Database: Gene Ontology annotations
Description: The chemical reactions and pathways involving L-methionine (2-amino-4-(methylthio)butanoic acid), a sulfur-containing, essential amino acid found in peptide linkage in proteins.
Identifier: GO:0006555
Synonyms: methionine metabolism
Parent terms: is a sulfur amino acid metabolic process; is a proteinogenic amino acid metabolic process
Child terms with annotated genes: L-methionine cycle (2); L-methionine biosynthetic process (6)
Aspect: biological process
Evidence codes: IEA electronic annotation

Genes annotated directly: acts upstream of or within, IEA (4):
- B9J08_003742
- CJI97_003816
- B9J08_000409
- CJI97_000409

Further genes annotated to more specific terms (7):
- CJI97_002332
- CJI97_004595
- B9J08_001645
- MET6 (5-methyltetrahydropteroyltriglutamate-homocysteine S-methyltransferase)
- CJI97_001665
- B9J08_002708
- B9J08_000820
